GO0018401 peptidyl proline hydroxylation to 4 hydroxy l proline
Homo sapiens, miEAA, miRWalk GO mature

microRNAs (22):
hsa-let-7i-5p, hsa-miR-122-5p, hsa-miR-130b-3p, hsa-miR-16-5p, hsa-miR-183-5p, hsa-miR-18a-3p, hsa-miR-19b-3p, hsa-miR-20a-5p, hsa-miR-210-3p, hsa-miR-23a-3p, hsa-miR-296-3p, hsa-miR-30a-5p, hsa-miR-320a-3p, hsa-miR-335-5p, hsa-miR-484, hsa-miR-615-3p, hsa-miR-877-3p, hsa-miR-9-5p, hsa-miR-92a-3p, hsa-miR-93-5p, hsa-miR-941, hsa-miR-98-5p
